Organism: Drosophila melanogaster
Source: FlyBase gene groups

Members (8):
- Gyc76C (Guanylyl cyclase at 76C)
- CG34357 (uncharacterized protein)
- CG42637 (uncharacterized protein)
- Gyc32E (Guanylyl cyclase at 32E)
- CG3216 (uncharacterized protein)
- CG31183 (uncharacterized protein)
- CG33958 (uncharacterized protein)
- CG10738 (uncharacterized protein)

Gene group: Receptor guanylate cyclases (RGC)
Identifier: FBgg0000224
Parent terms: subgroup of Transmembrane receptors (TM-R); subgroup of Pseudokinases (PSEUK); subgroup of Guanylate cyclases (GC)
